# UNC0642

Organism: Homo sapiens
Source: Probes & Drugs

Targets (5):
- EHMT2 (euchromatic histone lysine methyltransferase 2): inhibitor; biochemical pActivity 8.6; cellular pActivity 6.96
- EZH2 (enhancer of zeste 2 polycomb repressive complex 2 subunit): biochemical pActivity 5.3
- ADRA1D (adrenoceptor alpha 1D): biochemical pActivity 5.35
- HRH3 (histamine receptor H3): biochemical pActivity 7.35
- EHMT1 (euchromatic histone lysine methyltransferase 1): inhibitor; biochemical pActivity 8.6; cellular pActivity 6.97
